GO term: lipopolysaccharide immune receptor activity
Species: Rattus norvegicus
Database: Gene Ontology annotations
Description: Combining with a lipopolysaccharide and transmitting the signal across the cell membrane to initiate an innate immune response. Lipopolysaccharides (LPS) are major components of the outer membrane of Gram-negative bacteria, making them prime targets for recognition by the immune system.
Identifier: GO:0001875
Synonyms: LPS receptor activity
Parent terms: is a pattern recognition receptor activity
Aspect: molecular function
Evidence codes: IBA biological aspect of ancestor; IEA electronic annotation; ISO sequence orthology; ISS sequence or structural similarity

Genes annotated directly (4):
- Tlr4 (toll-like receptor 4): enables, ISS; IBA; ISO
- Tlr1 (toll-like receptor 1): contributes to, IEA; ISO
- Tlr6 (toll-like receptor 6): contributes to, IEA; ISO
- Tlr2 (toll-like receptor 2): contributes to, ISO

Genes annotated directly: enables, ISO (5):
- Cd14 (CD14 molecule)
- Ly96 (lymphocyte antigen 96)
- Cd180 (CD180 molecule)
- Ptafr (platelet-activating factor receptor)
- Scarb1 (scavenger receptor class B, member 1)
